# ZNF304 (zinc finger protein 304)

Organism: Homo sapiens
Source: ChEA3, ARCHS4 co-expression library
Content: the 300 genes whose expression follows the factor's most closely across public RNA-seq samples

Co-expressed genes (300):
TRPC6P1, TMEM117, MTCYBP3, OR2K2, OR2V2, OR5AO1P, FOXD4L3, THEM7P, RLIM, OR51B3P, MTCO1P29, NLRP9, GAPDHP49, STRA8, NLRP13, ACTL8, GDF9, FAM90A26, NLRP4, GEMIN5, PADI6, FAM220A, TUBB8B, ACCSL, GFM2,
NUP153, PP2D1, TUBB7P, KIF11, PAIP1, KPNA7, HNRNPC, ZP4, OOEP, ZNF840P, ZP2, TUBB8P7, WEE2, RNF4, FAM90A11, TUBBP5, AGPAT5, PAICSP3, ACTR3BP4, MTND1P3, YWHAQ, TRIM77, KATNBL1P5, KDM3A, DPPA3,
BOD1, OR52N5, CFAP58, KHDC3L, RBM12, OOSP2, SERINC1, MMD2, TUBB8P9, IGHEP1, GAPDHP51, SH3BGRL3, GNAI3, DHX9, GTF3C4, TSEN15P3, ZAR1L, SIX6, NUFIP2, IZUMO1R, BMP15, EBLN1, CAPNS1P1, OR8G5, SPIN1,
DPPA5, ZBED5, NEK6, ZKSCAN8, TRPC4AP, MEX3C, KCTD2, MTMR3, REC114, TRAJ36, DPPA3P2, EIF4A3P1, BCL2L10, ZNF574, ZNF134, RPL7AP25, ATXN7L3B, PCP4L1, TENT4A, MARK1, ZNF423, DCLRE1B, TUBB8, IFT70B, CAPRIN1,
TNPO1, NUDT21, TERF2IP, CHTOP, FAM90A12, FIGLA, PROSER1, UBR5, TUBB8P10, GPHB5, NLRP11, ZFP28, MOXD1, TUBB, ELOCP4, ZNF292, BTG4, TRIM60P10Y, NMTRS-TGA3-1, IGHD1-1, IGHD1-14, IGHD1-20, IGHD1-26, IGHD1-7, IGHD1OR15-1A,
IGHD1OR15-1B, IGHD2-21, IGHD4-11, IGHD4-17, IGHD4-23, IGHD4-4, IGHD4OR15-4A, IGHD4OR15-4B, IGHD5-12, IGHD5-18, IGHD5-24, IGHD5-5, IGHD5OR15-5A, IGHD5OR15-5B, IGHD6-13, IGHD6-19, IGHD6-25, IGHD6-6, IGHD7-27, IGHVIII-22-2, TRBD1, TRDD1, TRDD2, TRDD3, NAA11,
QRICH2, KRTAP5-14P, TSPY21P, ELOCP13, SPRED2, IGHD3OR15-3A, IGHD3OR15-3B, ZNF460, ELOCP9, EXOC2, TUBB8P4, TSPY16P, CDK5R1, URB2, FBXW11, PPP4R1, MTND3P3, NOL4, CHST10, INPP1, WDR47, PPP4R3B, TCL1A, YWHAEP2, TPRXL,
DLGAP5, SYT4, SSU72L3, IGHD2OR15-2A, IGHD2OR15-2B, CDY8P, BRPF1, PSMD2, NT5CP2, ZNF597, GOLPH3, B2M, MAPK6, KDM1B, FEM1C, MED13, REEP1, NMS, MTCO2P29, LARP1P1, NLRP5, NCAPD2P1, EPM2AIP1, PPRC1, PDE8B,
KLHL15, H1-1, EIF4G2, DNMT1, ELOCP10, ELOCP34, ZNF770, WBP1LP1, MTND3P20, FEM1B, SDE2, GORAB, TUBB8P6, PANK3, KRT18P6, CAMSAP2, UBE2Q2, NAP1L3, TET3, MKRN6P, LIPH, AFMID, RNF38, ATXN1L, GARS1,
WDR82, RRN3, NLE1, IGKV2D-36, EPHB1, PPP1R10, BANF1P4, FAM168B, TRIM77BP, UBXN11, CEBPG, ZNF614, KDM5B, CSTF2, SLC9C1, ZSWIM3, GSTA4, PAM, SLC25A12, PYCARD, CRIPTOP1, UBQLN1, BLCAP, SOX15, CSDE1,
HSPA13, TUBB2B, KIFAP3, CEP85L, VAMP8, AP1G1, OR7E102P, FAM90A24, MSRA, ZP3, HNRNPK, PEX12, SERF2, ZNF281, AURKA, MOGAT3, DDB1, SNX25, IPO8, TPRX1, CCT2, BRK1P2, RTN3, MTMR4, OR51A8P,
GET1P1, ICE1, HASPIN, ZC3H11A, VOPP1, JMY, CNOT1, DDX3X, CCT8, XPO1, DAZL, PCNA, PTPRD, ARL4D, EPB41L5, PABPN1L, APEX1, USP9YP24, KLHL9, TICRR, ZNF24, MSANTD4, BCL2L15, NIFKP2, UHRF1
